THAP12 (THAP domain containing 12)
Homo sapiens, ChEA3 tissue library, muscle

Content: genes co-expressed with the factor in samples of this tissue

Co-expressed genes (300):
ATL2, FBXO45, ABCB10, MTNAP1, GPBP1, SLC30A9, NEDD1, OXR1, NADK2, URI1, ABHD17B, RCHY1, TRMT13, FDX1, TRAPPC8, ANKRD46, MAP2K4, CUL2, SPAST, ZFAND4, AKAP7, CSTF2T, APPL1, ZNF501, ARPP19,
ASNSD1, GABPA, ALKBH8, RWDD4, GNPAT, UBA5, SLC25A46, TRIM23, BMI1, MIMS1, NAA30, PCMTD2, EIF2A, RMP64, KLHL8, RPRD1A, NFU1, PDIK1L, E2F6, ZNF658, POLR2M, MICU2, PLEKHF2, CAPZA2, SLC25A40,
ZNF658B, IBTK, ZBTB6, KRR1, YTHDC2, XK, USP16, MIER3, UBA2, VBP1, CASD1, STYX, ATF1, NKAIN2, NT5C3A, NAA50, MAPK8, CUL1, ENPP4, FBXO3, DNM1L, TOMM70, MTIF2, FBXL5, CUL5,
RBL1, AGTPBP1, IPO11, ZFP62, IPO5, ISCA1, DCUN1D1, NUDT12, HSF2, UCHL5, RPS6KB1, P2RY1, SCRN3, RBM18, ZNF25, RAVER2, SOS2, CATSPERE, ERI2, USO1, BTBD1, AP1S2, SMIM13, PHF10, KIAA1143,
AGL, CADM2, PKIA, NDUFA5, AGGF1, QRSL1, ZNF639, FBXL3, GFM1, TMLHE, HBS1L, THNSL1, PPA2, NDUFAF6, KAT14, STRADB, TCAIM, LRPPRC, SNX13, DR1, UBE3A, GUF1, TRAPPC6B, TMEM170B, TAF9B,
ARL5A, NIPSNAP2, RABEP1, LRRC39, ZNF189, ABCB7, FBXO28, RAB4A, PRMT3, DPP8, PPP6C, CARNMT1, AKAP19, HMG20A, EXOC6, MTREX, THAP9, PRKG1, ZNF41, CEBPG, RAB10, KAT2B, MYL1, PPP1CC, DENND1B,
KBTBD7, ZBTB26, ZFP1, CAB39, FAM47E-STBD1, ZNF30, PTER, ZNF181, COQ2, ZDHHC2, AP5M1, EIF5, MRS2, TAPT1, GIN1, H2AZ2, TM6SF1, ASB4, LSMEM1, NRIP1, CLPX, TMEM38B, RNF170, CNOT7, NIPSNAP3B,
CCDC43, NLN, SUCLA2, PHTF2, MMUT, CFL2, NKAPD1, LGALSL, HIBCH, VRK2, LYRM7, EIF1AX, MTERF3, LARP1B, ABHD10, FBXL17, POLB, SNRNP48, UBE2D1, BIVM, MRPL19, OPA1, SNX4, REV1, RNFT1,
FYTTD1, USP38, VDAC1, FANCM, MORC3, ACADSB, LYPLA1, RPIA, PDCL3P4, CBR4, IPO7, NR1D2, CCDC117, RNF128, EBAG9, MRPS27, DDX59, CEP70, RPS6KA3, ZBED5, EMCN, PTP4A2, KPNA3, RAD17, MMGT1,
LONRF1, SPX, KLHL27, GFM2, C14orf39, GCFC2, COPS4, FIGNL1, PEX7, RRAGD, OTUD6B, DMAC1, ATG4A, PTPN20, FASTKD2, NARS2, PM20D2, DISP1, FAN1, PPM1A, GPN3, KLHDC10, MDFIC, OSBPL1A, DLD,
MTF2, ACADM, ZNF770, KBTBD2, UBE2G1, CDC37L1, RNF139, DCPH1, AASDH, OMA1, MCU, PEX13, FECH, EIF4E3, ANGPTL1, GRSF1, DIS3L, TTL, COQ7, TRMT1L, PIGX, CUL3, KLHL41, TXNDC16, RPAP3,
BOLL, ATP23, FUNDC2, PDHX, ENSA, COPS3, HSDL2, YIPF7, TMED5, TBCE, PRKAB2, RP11-80H18.3, VTA1, PPP2R3A, ATG5, ZFP3, CHUK, ITGB6, PAIP1, DCLRE1A, ATPAF1, CLASP2, HEATR3, TSNAX, GTF3A
